cytochrome complex assembly
Gallus gallus, Gene Ontology annotations

The aggregation, arrangement and bonding together of a cytochrome complex. A cytochrome complex is a protein complex in which at least one of the proteins is a cytochrome, i.e. a heme-containing protein involved in catalysis of redox reactions.

Identifier: GO:0017004
Parent terms: is a protein-containing complex assembly
Child terms with annotated genes: respiratory chain complex IV assembly (20); respiratory chain complex III assembly (7)
Aspect: biological process
Evidence codes: IEA electronic annotation

Genes annotated directly (3):
- COX10 (COX10, heme A:farnesyltransferase cytochrome c oxidase assembly factor): involved in, IEA
- CYBA (cytochrome b-245 alpha chain): involved in, IEA
- COX15 (COX15, cytochrome c oxidase assembly homolog): involved in, IEA

Further genes annotated to more specific terms (25):
A0A1D5PWK8, C12orf73, TIMM21, COA3, SCO2, LYRM7, STMP1, COX18, COX14, COA6, SMIM4, COX11, CEP89, BCS1L, SURF1, UQCC2, APOPT1, MT-CO3, TTC19, A0A8V0X6D9, SMIM20, COX20, FASTKD3, SLC25A33, UQCRFS1
